# fibrous ring of heart morphogenesis (GO:1905285)

Organism: Mus musculus
Source: miEAA, GO Annotations indirect mature

microRNAs (7):
- mmu-let-7b-5p
- mmu-miR-122-5p
- mmu-miR-15a-5p
- mmu-miR-26a-5p
- mmu-miR-27a-3p
- mmu-miR-324-3p
- mmu-miR-503-5p
